Set: facial nerve formation (GO:0021611)
Species: Danio rerio
Database: FishEnrichr library GO Biological Process GeneRIF
Set type: genes linked to the term through PubMed papers that mention both

Genes (14):
cxcr4b cxcr7 foxa2 klf6a klf7a met nhsl1b olig2 plxnb2a.1 plxnb2b prickle1b rest scrib vangl2
